Organism: Homo sapiens
Source: ChEA3 tissue library, fibroblast
Content: genes co-expressed with the factor in samples of this tissue

Co-expressed genes (300):
NKX2-8, C1QL4, NKX2-1, SFTA3, NKX2-2, DHRS2, FTCD, ZNF723, KRT18P42, MKRN4P, KRT18P20, IL9RP3, ZNF98, KRT18P33, ZNF493, CFAP251, ESCO2, MSH6, TPM3P7, VDAC1P5, RP11-561N12.2, PSG9, MSH2, CSNK2A3, ZFP30,
MCM2, ZNF699, OR7E19P, KRT18P25, IBA57, KRT18P2, TTL, RP11-568G20.2, GM2AP1, RP11-99E15.3, RP11-299H22.3, RPS7P4, FEM1A, OR2L13, HMGB1P13, EEF1A2, ZNF727, UBBP4, RPS4XP6, RP11-312J18.5, RP11-175P19.2, SUMO2P6, LMNB1, ZNF733P, KRT86,
PSMA6P4, ALYREF, RP11-416N13.1, NIFKP1, NIPA2P4, CCDC144NL, PPIAP31, CASP3P1, OGFR, RP11-760D2.10, CDC42P6, NRBF2P2, BIRC8, LMNB2, XRCC6P4, RPF2P1, STOX1, BTF3L4P4, SLC4A1, RP11-1100L3.4, AC005229.7, CHMP4BP1, RP11-490H24.5, SUMO3, RPA2P3,
UHRF1, OR7H1P, HSP90AB3P, RP11-535M15.2, LSM14B, RP11-153M3.1, RP11-129H15.4, PRELID3BP10, BCHE, HNRNPA1P50, ZNF479, RPL36A-HNRNPH2, EEF1A1P33, MYBL2, SUB1P2, H2BC12, ACTBP11, ZNF729, PHB1P7, AACSP1, CLK3P2, BRWD1P1, CBX3P5, RPL32P31, CFL1P3,
TK1, PRAMEF8, FBXL16, TPM3P2, RPS2P6, SLC9A3P2, CTAGE3P, RPS27P29, DPP3P2, EIF4A2P4, CICP17, RP11-432M8.12, LRPPRC, HNRNPA3P14, MYOM2, RPS4XP22, RP11-300D11.3, AC002075.4, RPS4XP2, RRP1, POLD1, MCM3, AC073465.1, RP11-73B8.2, CHAD,
ENO1P1, RP11-767C4.1, RP11-671E7.1, KRT8P2, H2BC27P, FSHB, RP11-234B24.5, CADM4, ZNF492, AC016712.2, RP11-432M8.18, SLC39A12, CLPTM1L, RPS27P27, CTD-2014N11.3, FRG2EP, EIF2S3B, RPL6P12, EEF1A1P42, RP11-613E4.5, H1-2, C1DP3, THRAP3P1, HNRNPA1P38, RPL19P20,
NUS1P2, TLX3, E2F1, HNRNPA1P28, RP3-323B6.1, H3C8, RP4-792G4.3, RPL26P30, AC007283.4, NPM1P28, RP13-926M18.1, PPIAP26, SLCO4A1, MCM7, HNRNPA1P39, SETP4, VDAC1P6, RP11-5O23.1, ZNF679, CTD-2033A16.2, CTD-2347I17.1, RP11-159H22.1, NUS1P3, ZNF676, RPL7P34,
AC083873.4, CTB-95D12.1, HS6ST1P1, CBX3P1, KIFC1, ZNF730, AC002310.17, RP11-534L20.4, TRIP13, RP11-84H6.1, H2BC8, POU1F1, HCN2, H2AC18, PKMYT1, CCT5, THAP12P8, TAF4, HNRNPA3P3, H1-4, USP12PY, RPS15AP5, SNAPC1, EPOP, HMGN2P10,
NEDD9, HNRNPA1P57, CNN2P12, CTC-281F24.2, RP11-511B7.1, KRT18P36, TTC4P1, EEF1A1P13, RP11-144L1.8, RP11-7D5.2, CCT5P2, PFDN6, RPS4XP8, CBX1P3, ILF2P2, RPL13P, RP11-516A11.1, EIF4HP1, WDR74, CFL1P4, SAMD1, RPL18AP8, SNRPB, RP11-430L17.1, NPM1P45,
VDAC1P2, TEX19, SUMO2P17, RSL24D1P1, ADARB1, RP11-603B24.1, MCM5, DEK, RP11-419M24.5, RPS6P25, ATF6, RP11-297L17.6, AC138744.2, FAF2P1, STAU1, ASF1B, ANKRD1, SLC25A14P1, H2AZ2, AC002069.5, RPS10P28, EGLN1P1, RP4-785G19.2, PKN3, DPPA4,
PROS2P, H3C15, H3C14, RP11-555H23.1, RECQL4, H2BC5, H2AC13, CCT5P1, RP11-115L11.1, AC005795.1, PA2G4P4, ENSAP2, RP11-140L24.4, POLE, CNN2P7, RPSAP9, CDKN2A, CLEC2L, CCDC92B, PKMP1, MRGBP, RP3-375P9.2, RP11-641A6.5, CAP1P2, SEPTIN7P8,
TOMM20P1, UBE2MP1, RPL19P21, PTBP1P, PCLO, H1-10, RP11-831H9.11, MCIDAS, AC138645.2, H2BP2, HMGB1P11, RP11-444J21.2, MEIOB, C2orf78, PPIAL4A, BNIP3P30, LIG1, RP11-79L9.2, OGDH, NCAPH, RPL13P2, DNAJB1P1, PCNA, FCGR2A, TOPBP1

Transcription factor: LHX2 (LIM homeobox 2)
